Gene list: TG(18:1(9Z)/20:3n6/22:6(4Z,7Z,10Z,13Z,16Z,19Z))
Species: Homo sapiens
Database: Harmonizome dataset HMDB Metabolites of Enzymes
Link: http://www.hmdb.ca/metabolites/HMDB50079
Set type: metabolite
Association: protein-metabolite associations by manual literature curation
Measurement: association by literature curation

Genes (34):
PLB1, LIPC, PNLIPRP2, CETP, SLC27A1, APOC3, MOGAT1, CPT1B, MTTP, CEL, PNLIPRP1, LIPF, LIPA, PNPLA4, DGAT1, APOA4, APOA1, LPL, P4HB, CPT2, APOB, MOGAT2, LIPE, MGLL, CPT1A,
CES1, APOA5, APOE, PNPLA3, DGAT2, PNLIP, LIPG, CD36, MOGAT3
